Organism: Homo sapiens
Source: MSigDB 2026.2.Hs, KEGG MEDICUS pathways

Members (9):
AMY1A AMY1B AMY1C AMY2A AMY2B GAA GANC MGAM MGAM2

Set: KEGG_MEDICUS_REFERENCE_GLYCOGEN_DEGRADATION_AMYLASE
Pathway Definition from KEGG: Glycogen -- AMY >> (MGAM,GAA,GANC) -> Glc. Glycogen degradation (amylase). Pathway ID: N00720. Pathway type: Reference. Pathway class: nt06017 Glycogen metabolism.
Exact source: N00720
